# plastid stroma

Organism: Homo sapiens
Source: Harmonizome dataset COMPARTMENTS Text-mining Protein Localization Evidence Scores
Set type: cellular component
Association: protein-cellular component associations from automated text-mining of biomedical literature
Measurement: association by text-mining

The proteinaceous ground substance of plastids. (Gene Ontology, GO_0009532)

Genes (125):
RPL21 RPL36 RPL22 RPS2 OLAH CLPP RPL14 BRI3 RPS3 TXN DECR1 RPL32 RPS8 RPS15 RPS19 RPL27 RPS11 RPS16 LRBA FBP1 DET1 RNASEH2A RPL28 PGP RPS18P12
MGAM NFYC RPS18 RPL12 MSX2 TRMT1 ATP5F1E TWIST1 ACACB PAPSS1 MATK FBP2 CMPK1 CR1 RPS12 ACACA HSPA4 SPX RPS14 MTERF1 HES4 HK1 HNMT GSR PPP1R8
RPIA UMPS YME1L1 PNPT1 RPL5 PRDX5 CSAD SRP54 SRL RPL26 RPL8 BLVRB CXCL6 GGPS1 DNPH1 GAPDH ATP5F1A FES SNRPA GADD45G LSS RPL19 MDH2 UNK MDH1
PAF1 HSPD1 RPL29 PGLS PGK1 SLC26A6 NADK RPL10AP3 RPL4 OR10A4 GLUL CLPB CLEC3B RPL10A FBN1 NDUFAB1 PCSK7 NDC1 SCX RPL3 CLPS RPL7 PPIG FKBP2 FH
SLC27A1 ME1 SLBP RNH1 MPG DGAT1 FDXR HMBS KLHL27 DDX21 CD2 FDPS G6PD TKT RIPK4 HTRA1 RPL11 FTH1 PYGB PYGL PYCR2 PYGM PYCR3 DDB1 CRYZ
